Diabetes Mellitus, Type 1
Homo sapiens, Harmonizome dataset dbGAP Gene-Trait Associations

Set type: trait
Association: gene-trait associations curated from genetic association studies
Measurement: genetic association by data aggregation from genome-wide association and other genetic association studies

Genes (75):
HLA-DRA HLA-DQB1 TSBP1 INS INS-IGF2 C6orf47 HLA-DQA1 NOTCH4 PRRC2A BAG6 PPT2 HSPA1L HLA-DQB2 PTPN22 VWA7 TNXB TAP2 AGPAT1 RNF5 HLA-DOB HSPA1B MICB WHR1 DXO ZBTB12
C2 CFB MSH5 SLC44A4 TAP1 PSMB8 BTNL2 DDX39B IL2RA SH2B3 ERBB3 IGF2 CLEC16A NAA25 CTLA4 CUX2 CTSH PTPN2 IFIH1 BLTP1 GSDMB BACH2 GLIS3 FCRL3 SIRPG
CD69 PRKD2 LMO7 TYK2 MEG3 CD226 UBASH3A EFR3B LOC399716 SKAP2 GAB3 CLEC2D PRKCQ PGM1 IL2 DNAH2 HPSE2 LPAR3 TNP2 ADAD1 RASGRP1 FSTL4 IL25 CAPSL IL7R
